# Aspartylglucosaminuria

Organism: Homo sapiens
Source: DisGeNET, all sources
Class: Disease or Syndrome

Score 0.3 or more (1):
- AGA (aspartylglucosaminidase)

Score below 0.1, mostly text-mined (8):
AVP EGF FLNA FN1 GYPA GYPB GYPE SMARCA1

UMLS: C0268225
